NSD1 (Homo sapiens): relations recorded in MSigDB transcription factor motif sets

NSD1 has its expression controlled by AR; ATP12A; CEBPD; CEBPG; FOXA1; FOXO4; GABPA; GABPB2; HOXA4; JUN; LEF1; NF1; NKX2-1; NR3C1; ONECUT1; PBX1; PGR; POU2F1; POU3F2; POU6F1; SMAD1; TAL1; TCF3; TCF4; TEAD1.